# signaling adaptor activity

Organism: Caenorhabditis elegans
Source: Gene Ontology annotations
Aspect: molecular function
Evidence codes: IBA biological aspect of ancestor; IC inferred by curator; IDA direct assay; IEA electronic annotation; ISS sequence or structural similarity

The binding activity of a molecule that brings together two or more molecules in a signaling pathway, permitting those molecules to function in a coordinated way. Adaptor molecules themselves do not have catalytic activity.

Genes annotated directly (5):
- ced-2 (Cell death abnormality protein 2;SH3 domain-containing protein): enables, IBA; ISS PMID:10707082
- tir-1 (ADP-ribosyl cyclase/cyclic ADP-ribose hydrolase;NAD(+) hydrolase tir-1;Sterile alpha and TIR motif-containing protein 1): enables, IDA PMID:15625192; IEA
- dsh-1 (DiSHevelled related): enables, IEA
- dsh-2 (DiSHevelled related): enables, IC; IEA
- mig-5 (Segment polarity protein dishevelled homolog mig-5): enables, IC; IEA

Genes annotated directly: enables, IBA (5):
F39B2.5 trf-1 nck-1 abi-1 gap-3

Further genes annotated to more specific terms (8):
num-1, unc-16, shn-1, gpb-2, syd-2, rog-1, gpb-1, cnk-1

Identifier: GO:0035591
Synonyms: signaling protein recruiting activity; signalling adaptor activity
Parent terms: is a protein-macromolecule adaptor activity
Child terms with annotated genes: MAP kinase scaffold activity (2); signaling receptor complex adaptor activity (7)
